Organism: Mus musculus
Source: miEAA, GO Annotations indirect mature

microRNAs (25):
mmu-let-7b-5p, mmu-miR-124-3p, mmu-miR-149-5p, mmu-miR-15a-5p, mmu-miR-181a-5p, mmu-miR-181b-5p, mmu-miR-181c-5p, mmu-miR-181d-5p, mmu-miR-19b-3p, mmu-miR-223-3p, mmu-miR-24-3p, mmu-miR-26a-5p, mmu-miR-301b-3p, mmu-miR-30e-5p, mmu-miR-324-3p, mmu-miR-34b-5p, mmu-miR-384-3p, mmu-miR-425-5p, mmu-miR-466d-5p, mmu-miR-466i-5p, mmu-miR-466k, mmu-miR-466l-5p, mmu-miR-541-5p, mmu-miR-664-3p, mmu-miR-9-5p

microRNA set: T-tubule organization (GO:0033292)
